decreased plasma cell number
Mus musculus, Mouse Genome Informatics, Mammalian Phenotype annotations of single-gene genotypes

reduced number of terminally differentiated, post-mitotic, short-lived cells of the B cell lineage devoted to producing large amounts of immunoglobulin

Identifier: MP:0008098
Synonyms: reduced plasma cell number
Parent terms: is a abnormal plasma cell number; is a decreased mature B cell number
Child terms with annotated genes: absent plasma cells (4)

Genes whose perturbation gives this phenotype (19):
- Cd274 (CD274 antigen): Cd274<tm1Lpc>/Cd274<tm1Lpc> PMID:21061440
- Cd59a (CD59a antigen): Cd59a<tm1Bpm>/Cd59a<tm1Bpm> PMID:17296227
- Eef1a2 (eukaryotic translation elongation factor 1 alpha 2): Eef1a2<wst>/Eef1a2<wst> PMID:3874230
- Galnt1 (polypeptide N-acetylgalactosaminyltransferase 1): Galnt1<tm1.1Jxm>/Galnt1<tm1.1Jxm> PMID:17923703
- Gm40600 (predicted gene, 40600): Gm40600<em1Cya>/Gm40600<em1Cya> PMID:33987830
- Gpr183 (G protein-coupled receptor 183): Gpr183<tm1.2Rbr>/Gpr183<tm1.2Rbr> PMID:19615922
- Icos (inducible T cell co-stimulator): Icos<tm1Dgry>/Icos<tm1Dgry> PMID:17549732
- Ighm (immunoglobulin heavy constant mu): Ighm<tm1(Bcl6)Rdf>/? PMID:15894265
- Il2rg (interleukin 2 receptor, gamma chain): Il2rg<tm1Cgn>/Il2rg<tm1Cgn> PMID:7831294; Il2rg<tm1Cgn>/Y PMID:7831294
- Jchain (immunoglobulin joining chain): Jchain<tm3Tl>/Jchain<tm3Tl> PMID:10395687; Jchain<tm3Tl>/Jchain<+> PMID:9710213
- Madcam1 (mucosal vascular addressin cell adhesion molecule 1): Madcam1<tm1.2Nwag>/Madcam1<tm1.2Nwag> PMID:19450594
- Magt1 (magnesium transporter 1): Magt1<Gt(IST13422E1)Tigm>/Y PMID:29581357
- Mir148a (microRNA 148a): Mir148a<tm2942.2Arte>/Mir148a<tm2942.2Arte> PMID:33336366
- Mtor (mechanistic target of rapamycin kinase): Mtor<tm1Lgm>/Mtor<tm1Lgm> PMID:21079150
- Nkx2-3 (NK2 homeobox 3): Nkx2-3<tm1Rph>/Nkx2-3<tm1Rph> PMID:10926756
- Rgs1 (regulator of G-protein signaling 1): Rgs1<tm1Jhk>/Rgs1<tm1Jhk> PMID:15199133
- Rragc (Ras-related GTP binding C): Rragc<em1Efe>/Rragc<+> PMID:34260908
- Tnfrsf17 (tumor necrosis factor receptor superfamily, member 17): Tnfrsf17<tm1Kplm>/Tnfrsf17<tm1Kplm> PMID:14707116
- Tnfsf15 (tumor necrosis factor (ligand) superfamily, member 15): Tnfsf15<tm1Hluo>/Tnfsf15<tm1Hluo> PMID:24140642

Further genes annotated to more specific terms (4):
- Irf4 (interferon regulatory factor 4)
- Cd4 (CD4 antigen)
- Prdm1 (PR domain containing 1, with ZNF domain)
- Igh (immunoglobulin heavy chain complex)
